Organism: Mus musculus
Source: Enrichr library Allen Brain Atlas
Set type: genes expressed above or below the brain average in a brain structure
Resource: http://www.brain-map.org/

Up-regulated or higher (301):
Grp, Aasdh, Dcc, Abi1, Acap2, Actr3, Aff4, Ak4, Anxa11, Arf3, Arhgap39, Arhgef25, Arhgef26, Arid1b, Arl15, Arpc5, Arsb, Atp13a3, Auts2, Bmp4, Bms1, Borcs5, Brd9, Btbd3, Btbd9,
C1ql2, C21ORF91, Ca12, Cacng8, Cadm2, Calhm5, Camta2, Cblb, Ccbe1, Ccdc85a, Cd44, Cdc26, Cdc42se2, Cdca2, Cdh9, Cebpa, Cfp, Chrd, Chst2, Clock, Clstn2, Clvs2, Cnih2, Cnih3, Cnksr2,
Cobll1, Cog4, Colgalt1, Coq8a, Cpox, Cpsf6, Cpt1c, Crim1, Crispld1, Crlf1, Cstf2t, Cstf3, Ctsg, Cttn, Cyp7b1, Cys1, Dab1, Dars1, Dcn, Dennd2b, Dhx33, Dio3, Dnaja4, Dnajc16, Dock10,
Dock4, Dr1, Dsc3, Dscaml1, Dsp, Dusp4, Dyrk2, Echdc2, Efhb, Efna3, Ehd3, Eif4e3, Elp2, Entrep2, Epha4, Epha7, Ern2, Fat4, Fbxl6, Fbxo34, Fbxo41, Ferry3, Fgf13, Fgfr1op2, Fibcd1,
Flad1, Foxg1, Foxk1, Foxn2, Fyco1, Fyn, Gabra2, Gabra5, Galnt17, Gdf5, Glis3, Gnaq, Gng10, Gnptab, Gpc4, Gpd2, Gpkow, Gpr161, Gpt2, Grin2a, Gse1, Hdac1, Hnrnpul2, Htr1a, Htr4,
Hunk, Ifngr2, Il1r1, Ip6k2, Ippk, Iqgap2, Islr2, Kbtbd2, Kcng3, Elk1, Kcnj6, Kctd12, Kctd4, Kctd6, KIAA0247, KIAA2022, Kif15, Klhl3, Kpna3, Ksr1, Lats2, Lct, Lhx2, Lman2l, Lpl,
Lrfn2, Lrrtm4, Mapk7, Mas1, Matn2, Mcm6, Mfap3, Mindy3, Mmd2, Mmgt1, Morc3, Mpv17, Mrpl11, Mrtfa, Mtmr1, Mtmr12, Myadm, Myo5b, Nadk, Ncor1, Neurod6, Nfix, Ngf, Nhsl1, Nmt1,
Npy2r, Nr3c2, Nr4a3, Nrp1, Nsd3, Nt5dc3, Ntf3, Olfml2b, Orai2, Otub2, Pcdh20, Pcgf6, Pcsk5, Pde11a, Pdlim5, Pfn1, Pibf1, Pim2, Pip5k1b, Pkp2, Plekha2, Ppfia2, Ppp1r15b, Prdm5, Prkag2,
Prox1, Prpf39, Ptpra, Ptprg, Pygo1, Qtrt1, Rab8b, Ramp1, Rasl10a, Raver2, Rbm22, Rchy1, Rfx3, Rgs14, Rlf, Rnf167, Rnf182, Rnf19a, Rnft2, Rock1, Rpl22, Rps10, Rpusd3, Rras2, Rxfp1,
Rxrg, Samd7, Sema3e, Setd5, Sfswap, Sh3bp5, Sh3gl1, Shisa6, Sipa1l3, Siral2, Skic8, Slc10a7, Slc26a4, Slc35h1, Slc36a2, Slc39a6, Slc44a5, Slc4a7, Slc9a2, Slc9a4, Slit3, Smoc2, Snrnp40, Sorbs1, Sowaha,
Spata2, Spink8, Spns2, Srsf10, Sstr4, St6galnac3, St7, Tcf4, TCTE3, Tdo2, Tgfb2, Thbs3, Thbs4, Thpo, Thra, Thyn1, Tle1, Tmem131l, Tmem150c, Tmem200a, Tnfaip8l3, Tnfrsf25, Tnrc6c, Tns3, Tomm34,
Topors, Tor1a, Traip, Trpc4, Trps1, Ube2g2, Ubxn4, Uhrf2, Ust, Vps13c, Vwa3b, Washc3, Wdr13, Yipf3, Yme1l1, Zbtb16, Zbtb20, Zdhhc23, Zeb2, Zer1, Zfp277, Zfp90, Zfpm2, Zhx1, Zhx3,
ZNF189

Down-regulated or lower (300):
Hmx1, Fggy, Kcnh8, Nherf2, Pacc1, Rasa4, Otp, Ltbp3, Pacs2, Ache, Plod1, Abca2, Sgo2a, Dhrs13, Gmnn, Pdgfrl, Ctnna3, Samd4, Chrm2, Abat, Ppy, Phactr4, Ece2, Hsf4, Kazn,
Tmem209, Npffr2, Pip5kl1, Samhd1, Fhdc1, Dennd2c, Nme5, Aanat, Kcnt1, Ndufa6, Atmin, Alms1, Itih3, Isoc1, Vat1, Col24a1, Atoh1, Plcb4, Fbxo3, Sema6a, Amotl1, Cdhr3, Arl2, Rcan2, Scn4b,
Rxfp4, Arhgef40, Abcc12, Epha8, Mvk, Mobp, Krt26, Tbc1d4, Mapk12, P2rx6, Slbp, Isyna1, Mest, Prr5l, Zfp608, Mrap2, Amy2b, Akap12, Peg10, Mrpl19, Myo10, Ttc39a, Lrrc27, Slc39a14, Pla2g6,
Kcnj10, Abhd4, Gem, Nova1, S100b, Pcsk6, Hcn2, Dnlz, Blvra, Gpx3, Cryba2, FAM127A, Tpcn2, Lrrc8a, Dnajb4, Slc25a25, Slc30a9, Antkmt, Cpxm1, Rit2, Fsd1, Enpp2, Tnrc6a, Anxa5, Nfkb2,
Resp18, Slc17a6, Grb10, G6pdx, Sv2c, Selenop, Bean1, Prune2, Sdsl, Gpr6, Traf5, Mmel1, Gria4, Lrp2bp, Nxph4, Cmtm5, Spata20, Maged2, Sat1, Paip2b, Atp1b3, Tmem163, Cacng5, Mid2, Hes3,
Hoxc6, Hlx, Tfpi, Clcn5, Slc8a3, Syt4, Apc2, Tjp3, Ccl11, Lpin1, Sorcs1, CYP2J2, Ano10, Cdk18, Ghrh, Slc10a4, Gabrq, Phox2a, Tppp3, Cntn6, Capn2, Nsmaf, Plp1, Mapk6, Irx2,
Tmem41b, Ankfn1, Minar1, Gpsm1, Caskin2, Sigirr, Slc18a3, Hmgb4, Calcr, Pglyrp1, Elmo1, Galnt12, Nt5dc1, Zdhhc22, Ddt, Zcchc12, Baiap3, Itga10, Acly, Gabrg1, Rpn2, Podxl2, Gpr139, Col16a1, Brs3,
Uggt2, Bcl2, Kcnh2, Plk3, Lrig1, Plaat1, Ret, Tsc22d3, Klk6, Lingo4, Adora3, Gkap1, Rims3, Klhl1, Nynrin, Pbx3, Osbpl9, SERPINB1, Slc25a15, Atp13a4, Isl1, Gtf2ird1, Odf4, Tapbp, Septin4,
Rinl, Ppp4r1, Rasgrp3, Camk2d, Slc6a9, Snx8, Rassf4, Ankrd55, Entpd3, Arhgef10l, Galnt13, Rnd1, Ankrd34b, Cit, Fgf23, Kctd9, Ankrd24, Cer1, Fa2h, Als2cl, Meox2, Esrrg, Pappa2, Glra1, Arl10,
Adss1, Fads6, Vat1l, Kctd8, Hhatl, Pcdh11x, Pld5, Esyt1, Scrib, Zfhx3, Slc12a3, Slc18a2, Kif5a, Nod1, Catsper2, Cacng4, Vwa5b2, S1pr2, Fign, Rnd2, Lrrc49, Erg, Ubr4, Arhgef15, Spp1,
Zfp521, Fdps, Scg2, Pdcd11, Frs3, Esrrb, Tmem63a, Lipa, FAM127C, Rnf13, Zfp276, Rec8, Pik3c2b, Plcd4, Sema4g, Penk, Eif5a2, Mab21l1, P2ry14, Nfatc1, Cacna2d2, Jak3, Calb2, Itga3, Tmem39a,
Ebf3, Aldh1a2, Edil3, Slc6a11, Mmp15, Tpra1, Msl1, Sparc, Fam20c, Gpr153, Mbp, Uts2, Slc38a1, Acyp2, Arhgap36, Ecel1, mt-Nd3, Hjurp, Myc, Dnmt3a, Ddc, Vegfb, Syt2, Glb1l, Lhfpl3

Gene list: Hippocampal formation
